Organism: Caenorhabditis elegans
Source: WormEnrichr library GO Biological Process AutoRIF
Set type: genes linked to the term through PubMed papers that mention both

Genes (94):
pos-1, nhr-43, mbk-2, cdc-25.1, gcy-5, ser-5, egl-5, med-1, ced-9, sem-4, ztf-17, saps-1, end-1, mex-5, zfp-1, vab-3, nep-11, apr-1, egl-15, gcy-7, let-23, myo-3, pal-1, lag-2, elt-2,
lin-23, bar-1, zen-4, cdk-1, lin-5, cog-1, ser-2, daf-16, unc-37, mex-6, egg-5, pha-4, lin-39, lin-49, egl-17, tbx-9, cdk-9, mec-3, gpr-1, pry-1, ceh-36, gap-1, sep-1, lin-1, gsk-3,
spn-4, pie-1, unc-86, sem-5, sur-2, lig-4, nmy-2, che-1, lin-3, ced-3, pph-6, egl-46, lin-32, zif-1, egl-20, egl-44, pop-1, sos-1, skn-1, tbx-38, lin-26, lin-14, spt-4, let-60, spt-5,
mex-3, unc-53, end-3, gcy-6, mes-4, cki-1, pgl-1, unc-33, elt-7, swsn-4, egg-4, elt-6, ced-4, mab-5, sli-1, unc-120, lmd-5, lim-6, bed-3

Set: positive regulation of embryonic development (GO:0040019)
